Chronic hepatitis b
Homo sapiens, miEAA, MNDR precursor

microRNAs (3):
- hsa-mir-122
- hsa-mir-196a-2
- hsa-mir-210
